TG(18:2(9Z,12Z)/20:4(5Z,8Z,11Z,14Z)/22:2(13Z,16Z))
Homo sapiens, Harmonizome dataset HMDB Metabolites of Enzymes

Link: http://www.hmdb.ca/metabolites/HMDB52686
Set type: metabolite
Association: protein-metabolite associations by manual literature curation
Measurement: association by literature curation

Genes (34):
APOA1, APOA4, APOA5, APOB, APOC3, APOE, CD36, CEL, CES1, CETP, CPT1A, CPT1B, CPT2, DGAT1, DGAT2, LIPA, LIPC, LIPE, LIPF, LIPG, LPL, MGLL, MOGAT1, MOGAT2, MOGAT3,
MTTP, P4HB, PLB1, PNLIP, PNLIPRP1, PNLIPRP2, PNPLA3, PNPLA4, SLC27A1
